Organism: Candida albicans SC5314
Source: Candida Genome Database phenotype annotations

Genes whose perturbation gives this phenotype (2):
- INP51 (phosphoinositide 5-phosphatase): null, homozygous diploid, classical genetics PMID:38776129
- INP52: null, homozygous diploid, classical genetics PMID:38776129

Phenotype: resistance to chemicals: decreased (duramycin)
Parent terms: is a resistance to chemicals: decreased
